PMC6262310-Table 4.XLSX-miR-2897-ZBTB16 ZBTB16
Homo sapiens, Enrichr library Rummagene transcription factors

Study: PMC6262310
Set type: gene sets mined from supplementary tables of open-access papers
Resource: https://rummagene.com/

Genes (26):
ABL1, C6, C7, CLSTN1, CTNNBIP1, CYP26B1, ESRRA, GNL1, HAX1, IRF4, JAK3, LHCGR, LRRC17, LTF, LYN, MSH6, NFATC2, PIK3CD, PPARGC1B, PREX1, RFTN1, SATB1, STAT5B, TJP2, ZBTB46,
ZEB1
